Organism: Drosophila melanogaster
Source: FlyBase phenotype annotations (phenotypic class, or the anatomical structure affected)

Genes whose perturbation gives this phenotype (1):
- fru (fruitless): fru<F> PMID:24440391

Phenotype: adult fruitless vAB3 (male) neuron
Adult male fruitless neuron with its cell body in the ventral abdominal neuromere and arbors in the vicinity of the fore-, mid- and hindleg afferents (Yu et al., 2010). It has an ascending axonal projection that innervates the subesophageal zone (SEZ) and lateral protocerebrum (Yu et al., 2010). Its SEZ arbors are located more ventrally than those of the female equivalent (Yu et al., 2010).
Identifier: FBbt:00110852
Synonyms: male vAB3 neuron
Parent terms: is a adult fruitless vAB3 neuron; part of male organism
